# focal adhesion

Organism: Rattus norvegicus
Source: Gene Ontology annotations
Aspect: cellular component
Evidence codes: IBA biological aspect of ancestor; IDA direct assay; IEA electronic annotation; IMP mutant phenotype; ISO sequence orthology; ISS sequence or structural similarity; NAS non-traceable author statement; TAS traceable author statement

A cell-substrate junction that anchors the cell to the extracellular matrix and that forms a point of termination of actin filaments. In insects focal adhesion has also been referred to as hemi-adherens junction (HAJ).

Genes annotated directly (54):
- Dctn4 (dynactin subunit 4): located in, IDA PMID:10607597
- Lasp1 (LIM and SH3 protein 1): is active in, IBA | located in, ISO
- Map2k1 (mitogen activated protein kinase kinase 1): located in, TAS PMID:19565474; IEA
- Ptk2b (protein tyrosine kinase 2 beta): is active in, IBA | located in, IDA PMID:17157995; IEA; ISO
- Bcar1 (BCAR1 scaffold protein, Cas family member): is active in, IBA | located in, IDA PMID:8662921; IEA; ISO
- Trpv4 (transient receptor potential cation channel, subfamily V, member 4): located in, IDA PMID:20657843
- Xirp1 (xin actin-binding repeat containing 1): colocalizes with, IBA | located in, ISO
- Dag1 (dystroglycan 1): colocalizes with, IEA | located in, IDA PMID:9117347; ISO
- Tgfb1i1 (transforming growth factor beta 1 induced transcript 1): is active in, IBA | located in, TAS PMID:11546764; IEA; ISO
- Pxn (paxillin): is active in, IBA | located in, IDA PMID:14581460; IEA; ISO
- Efna1 (ephrin A1): is active in, ISO
- Iqgap1 (IQ motif containing GTPase activating protein 1): located in, IDA PMID:23657573; IEA; ISO
- Zfp384 (zinc finger protein 384): located in, IDA PMID:10669742
- Actb (actin, beta): located in, ISS
- Mapk3 (mitogen activated protein kinase 3): located in, TAS PMID:19565474; IEA
- Cyba (cytochrome b-245 alpha chain): located in, IDA PMID:19574552
- Sdc4 (syndecan 4): is active in, IBA | located in, IDA PMID:12493766
- Ptk2 (protein tyrosine kinase 2): is active in, IBA | located in, IDA PMID:17027000; TAS PMID:8738136; IEA; ISO
- Ilk (integrin-linked kinase): is active in, IBA | located in, IDA PMID:11304546; IDA PMID:16170337; IDA PMID:18535176; IEA; 1 more
- Itga8 (integrin subunit alpha 8): located in, IDA PMID:10504498
- Flrt3 (fibronectin leucine rich transmembrane protein 3): colocalizes with, IEA | located in, IEA; ISO
- Prag1 (PEAK1 related kinase activating pseudokinase 1): located in, IDA PMID:27116701; IEA; ISO
- Oprm1 (opioid receptor, mu 1): located in, IDA PMID:17157995
- Nox4 (NADPH oxidase 4): located in, IDA PMID:17511984; IEA
- Git1 (GIT ArfGAP 1): located in, TAS PMID:15212761; IEA; ISO
- Parva (parvin, alpha): is active in, IBA | located in, NAS PMID:11931650; ISS; IEA; ISO
- Flrt2 (fibronectin leucine rich transmembrane protein 2): colocalizes with, ISS | located in, IEA; ISO
- Cttn (cortactin): colocalizes with, IMP PMID:18768925 | located in, IDA PMID:18768925; IEA
- Cav2 (caveolin 2): colocalizes with, IBA | located in, ISO
- Vcl (vinculin): is active in, IBA | located in, IDA PMID:15506980; IEA; ISO
- Itga2 (integrin subunit alpha 2): located in, IDA PMID:11746505; IEA; ISO
- Itgb3 (integrin subunit beta 3): is active in, IBA | located in, IDA PMID:21426865; IEA; ISO
- Cav1 (caveolin 1): located in, IDA PMID:15731459; IDA PMID:16618703; ISO
- Mapk1 (mitogen activated protein kinase 1): located in, TAS PMID:19565474; IEA
- Cav3 (caveolin 3): colocalizes with, IBA
- Arhgef7 (Rho guanine nucleotide exchange factor 7): located in, IDA PMID:17081755; IEA
- Actg1 (actin, gamma 1): located in, ISS
- Dlc1 (DLC1 Rho GTPase activating protein): is active in, IBA | located in, IDA PMID:15506980; IEA; ISO
- Nexn (nexilin (F actin binding protein)): is active in, IBA | located in, IDA PMID:9832551
- Cbl (Cbl proto-oncogene): located in, IDA PMID:22203672
- Keap1 (Kelch-like ECH-associated protein 1): located in, IDA PMID:14506708
- Itgb1 (integrin subunit beta 1): is active in, IBA | located in, IDA PMID:10504498; IDA PMID:17157995; IDA PMID:19027888; IEA; 1 more
- Itgb6 (integrin subunit beta 6): is active in, IBA | located in, ISS; IEA; ISO
- Plec (plectin): is active in, IBA | located in, ISO
- Evl (Enah/Vasp-like): is active in, IBA | located in, ISS; ISO
- Ptprc (protein tyrosine phosphatase, receptor type, C): located in, ISS; ISO
- Capn2 (calpain 2): located in, IDA PMID:24271063
- Lrp1 (LDL receptor related protein 1): is active in, ISO
- Bloc1s6 (biogenesis of lysosomal organelles complex 1 subunit 6): is active in, IBA; IEA
- Map2k2 (mitogen activated protein kinase kinase 2): located in, TAS PMID:19565474; IEA
- Actg1l1 (actin, gamma 1 like 1): located in, ISS
- Xirp2 (xin actin-binding repeat containing 2): colocalizes with, IBA | located in, ISO
- Dst (dystonin): is active in, IBA | located in, ISO
- Ptpn11 (protein tyrosine phosphatase, non-receptor type 11): is active in, ISO

Genes annotated directly: located in, IEA (24):
- AABR07031491.2
- Ambra1 (autophagy and beclin 1 regulator 1)
- Arhgap26 (Rho GTPase activating protein 26)
- Atat1 (alpha tubulin acetyltransferase 1)
- Dixdc1 (DIX domain containing 1)
- ENSRNOG00000067941
- Flii (FLII, actin remodeling protein)
- Gak (cyclin G associated kinase)
- Nlk (nemo like kinase)
- Pak1 (p21 (RAC1) activated kinase 1)
- Parvg (parvin, gamma)
- Pdpk1 (3-phosphoinositide dependent protein kinase-1)
- Pip5k1c (phosphatidylinositol-4-phosphate 5-kinase type 1 gamma)
- Prune1 (prune exopolyphosphatase 1)
- Sdcbp (syndecan binding protein)
- Sh3kbp1 (SH3 domain-containing kinase-binding protein 1)
- Shc1 (SHC adaptor protein 1)
- Sorbs2 (sorbin and SH3 domain containing 2)
- Tek (TEK receptor tyrosine kinase)
- Tesl (testis derived transcript-like)
- Tesl1 (testin LIM domain protein like 1)
- Tesl2 (testin LIM domain protein like 2)
- Wasf1 (WASP family member 1)
- Zfyve21 (zinc finger FYVE-type containing 21)

Genes annotated directly: located in, ISO (27):
Clasp1, Pik3r2, Thsd1, Itga11, Aif1l, Svil, Ezr, Fhl2, Actn1, Adam17, Actn4, Clasp2, Myh9, Mapre1, Pdlim7, Msn, Rhou, Pgm5, Map4k4, Zfp185, Arpc2, Pdlim2, Limk1, Hnrnpl, Nphs1,
Wdr72, Gsn

Genes annotated directly: located in, IEA; ISO (40):
Actn2, Actn3, Adgrb1, Ajuba, Cass4, Cfl1, Coro2b, Cpne3, Enah, Epb41l5, Epha2, Fblim1, Fermt2, Fes, Flnb, Flrt1, Focad, Hck, Itga1, Itga2b, Itgav, Itgb5, Lcp1, Lims2, Lpxn,
Mapre2, Misp, Mtss2, Nedd9, Palld, Ppfia1, Rsu1, Sorbs1, Syne2, Synpo2, Tes, Tln1, Tln2, Tns1, Tns2

Genes annotated directly: is active in, IBA (6):
Itgb7 Itgb4 Itgb2 Itgbl1 Itgb8 Lpp

Genes annotated directly: located in, ISS; IEA; ISO (11):
- Alox15b (arachidonate 15-lipoxygenase, type B)
- Avil (advillin)
- Bcar3 (BCAR3 adaptor protein, NSP family member)
- Fam107a (family with sequence similarity 107, member A)
- Grb7 (growth factor receptor bound protein 7)
- Lima1 (LIM domain and actin binding 1)
- Limd1 (LIM domain containing 1)
- Ptpra (protein tyrosine phosphatase, receptor type, A)
- Slc6a4 (solute carrier family 6 member 4)
- Slc9a5 (solute carrier family 9 member A5)
- Src (SRC proto-oncogene, non-receptor tyrosine kinase)

Genes annotated directly: is active in, IBA | located in, IEA; ISO (12):
Asap3, Zyx, Lims1, Fermt1, Vasp, Tns4, Tns3, Peak1, Trip6, Nrp1, Parvb, Arhgap24

Genes annotated directly: colocalizes with, IEA | located in, ISO (4):
- Itga5 (integrin subunit alpha 5)
- Phldb2 (pleckstrin homology-like domain, family B, member 2)
- Rdx (radixin)
- Sorbs3 (sorbin and SH3 domain containing 3)

Shown not to apply (4):
- Srcin1 (SRC kinase signaling inhibitor 1): located in, ISO
- Coro1c (coronin 1C): located in, ISO
- Nme2 (NME/NM23 nucleoside diphosphate kinase 2): located in, ISS; ISO
- Itgb1bp1 (integrin subunit beta 1 binding protein 1): located in, ISO

Identifier: GO:0005925
Synonyms: connecting hemi-adherens junction; focal contact; HAJ; hemi-adherens junction
Parent terms: is a cell-substrate junction
